Organism: Homo sapiens
Source: DisGeNET, all sources
Class: Neoplastic Process

Score 0.1 to 0.3 (106):
A2M, ABCA1, AKT2, ALDOC, AKR1B1, APC, APRT, FAS, ASNS, C3, CAD, CAPN3, CASP3, CASP8, CASP9, CCNE1, CDK1, CDH1, CDKN1A, CDKN2A, CSK, CTSB, CTSL, DNMT1, DNMT3A,
DNMT3B, LPAR1, ENG, EP300, FHIT, FOXM1, FTH1, G6PD, GC, GJB2, GPC3, HIF1A, HNF4A, HNRNPA2B1, HNRNPD, HPRT1, IGF2, IL6ST, IL10, INSR, KRAS, SMAD2, SMAD4, MCM7, MECP2,
MET, MME, MT-CO1, MT-ND5, MYC, NFE2L1, PCNA, PFAS, ABCB1, ABCB4, PLAU, POLG, PPARA, PPAT, PTEN, PTGS2, PTK2, SRSF1, SHC1, SKP2, SRF, HNF1A, TEK, TERT, TFRC,
TGFA, TGFBR2, TP53, VAV1, XDH, ABCC3, GMPS, RGN, NR1H4, CARM1, TXNIP, IQGAP2, MTHFD2, CADM1, FOXP1, GNMT, ING3, UACA, PPP1R9A, HAMP, SAV1, COL18A1, MCM9, MIR106B, MIR145,
MIR18A, MIR181C, MIR195, MIR25, MIR93, MIR96

Disease: Hepatoblastoma Caused By Somatic Mutation
UMLS: C2676033
